obesity due to CEP19 deficiency
Homo sapiens, GenCC gene-disease validity submissions

Identifier: MONDO:0014309

Genes (1):
- CEP19 (centrosomal protein 19): moderate (autosomal recessive, Ambry Genetics); strong (autosomal recessive, Genomics England PanelApp); strong (autosomal recessive, Labcorp Genetics (formerly Invitae)) PMID:24268657 PMID:29127258; supportive (autosomal recessive, Orphanet) PMID:24268657
